Familial primary gastric lymphoma
Homo sapiens, Enrichr library DisGeNET

Set type: genes associated with a disease
Resource: https://www.disgenet.org

Genes (71):
- PCNA (proliferating cell nuclear antigen)
- CXCL13 (C-X-C motif chemokine ligand 13)
- ABL1 (ABL proto-oncogene 1, non-receptor tyrosine kinase)
- POTEF (POTE ankyrin domain family member F)
- CALD1 (caldesmon 1)
- MIR494 (microRNA 494)
- SMUG1 (single-strand-selective monofunctional uracil-DNA glycosylase 1)
- FOXP1 (forkhead box P1)
- DAP (death associated protein)
- NOD2 (nucleotide binding oligomerization domain containing 2)
- VTA1 (vesicle trafficking 1)
- ATM (ATM serine/threonine kinase)
- CARD9 (caspase recruitment domain family member 9)
- NUP214 (nucleoporin 214)
- CCL21 (C-C motif chemokine ligand 21)
- BCL10 (BCL10 immune signaling adaptor)
- MKI67 (marker of proliferation Ki-67)
- MIR150 (microRNA 150)
- TNF (tumor necrosis factor)
- NFKB1 (nuclear factor kappa B subunit 1)
- TSC1 (TSC complex subunit 1)
- MADCAM1 (mucosal vascular addressin cell adhesion molecule 1)
- BCL2 (BCL2 apoptosis regulator)
- CEL (carboxyl ester lipase)
- ACTB (actin beta)
- ELAVL2 (ELAV like RNA binding protein 2)
- MALT1 (MALT1 paracaspase)
- GSTP1 (glutathione S-transferase pi 1)
- AICDA (activation induced cytidine deaminase)
- CDKN2A (cyclin dependent kinase inhibitor 2A)
- IGH (immunoglobulin heavy locus)
- MLH1 (mutL homolog 1)
- CCND1 (cyclin D1)
- CXCL9 (C-X-C motif chemokine ligand 9)
- TRBV20OR9-2 (T cell receptor beta variable 20/OR9-2 (non-functional))
- NOD1 (nucleotide binding oligomerization domain containing 1)
- SLC3A2 (solute carrier family 3 member 2)
- TP53 (tumor protein p53)
- MIR155 (microRNA 155)
- CXCR4 (C-X-C motif chemokine receptor 4)
- CCR4 (C-C motif chemokine receptor 4)
- MIR142 (microRNA 142)
- CDR3 (Cerebellar degeneration-related autoantigen-3)
- CHST2 (carbohydrate sulfotransferase 2)
- MIR203A (microRNA 203a)
- MYC (MYC proto-oncogene, bHLH transcription factor)
- CXCR3 (C-X-C motif chemokine receptor 3)
- ALK (ALK receptor tyrosine kinase)
- BCL6 (BCL6 transcription repressor)
- TRAF2 (TNF receptor associated factor 2)
- MIR34A (microRNA 34a)
- RASSF1 (Ras association domain family member 1)
- PTPN6 (protein tyrosine phosphatase non-receptor type 6)
- HPGDS (hematopoietic prostaglandin D synthase)
- CXCL12 (C-X-C motif chemokine ligand 12)
- CDH1 (cadherin 1)
- SLC27A5 (solute carrier family 27 member 5)
- UBE2E3 (ubiquitin conjugating enzyme E2 E3)
- NR0B2 (nuclear receptor subfamily 0 group B member 2)
- SLC7A4 (solute carrier family 7 member 4)
- MIB1 (MIB E3 ubiquitin protein ligase 1)
- DCC (DCC netrin 1 receptor)
- BIRC2 (baculoviral IAP repeat containing 2)
- BIRC3 (baculoviral IAP repeat containing 3)
- IKBKG (inhibitor of nuclear factor kappa B kinase regulatory subunit gamma)
- GPR34 (G protein-coupled receptor 34)
- SELL (selectin L)
- PARP9 (poly(ADP-ribose) polymerase family member 9)
- TNFRSF13C (TNF receptor superfamily member 13C)
- MAP3K20 (mitogen-activated protein kinase kinase kinase 20)
- ABCB6 (ATP binding cassette subfamily B member 6 (LAN blood group))
